Organism: Xenopus laevis
Source: Alliance of Genome Resources disease annotations
Evidence codes: IEA electronic annotation

Associated genes (2):
- gk.L: implicated via orthology, IEA based on GK (Hsa)
- gk.S: implicated via orthology, IEA based on GK (Hsa)

Disease: glycerol kinase deficiency
An inherited metabolic disorder characterized_by wide range of phenotypic variability; patients can have severe metabolic and CNS abnormalities, while others possess hyperglycerolemia and glyceroluria with no other apparent phenotype and that has material basis in mutation in the GK gene on chromosome Xp21.
Identifier: DOID:0060363
Synonyms: DEFICIENCY OF GLYCEROL KINASE; GK1 deficiency; GKD; GK deficiency; hyperglycerolemia
Parent terms: is a carbohydrate metabolic disorder
